Organism: Mus musculus
Source: Enrichr library ChEA 2022
Set type: target genes near binding peaks of a transcription factor in ChIP experiments
Resource: https://maayanlab.cloud/chea3/

Genes (993):
Ptger4, Sema4b, Gclc, Tpk1, Nsd1, Pigt, Adrm1, Chmp7, Gli2, Pik3c2a, Riok3, Tulp4, Nav1, Abcc1, Armc2, Afg3l2, Phf14, Tnks, Entpd1, Nav2, Cabyr, Clec2d, Atf1, Snx16, Myo1f,
Bhlhe41, Rnf128, Mgst2, Bach2, Wdr1, Ezr, Bin1, Ubc, Zfyve28, Rps15a, Prmt6, Lilrb4a, Il7r, Gclm, Tmem71, Pstpip1, Asph, Acot12, Sort1, Gadd45g, Dnmt3a, Ptpn12, Ctsb, Slc2a1, Gipc2,
Mpeg1, Fstl5, Tnfaip3, Tbc1d9, Dab2, H6pd, Tbc1d14, Il21r, Csmd3, Mdfic, Ass1, Procr, Tigd2, Prdx1, Mtss1, Rab18, Ptger2, Diras2, Frmd6, Fbxo31, Dhx33, Ypel5, Irf5, Aicda, Tns3,
Arid5a, Lpl, Klf6, Pafah2, Adipor2, Ankrd44, Taldo1, Atg7, Arl8b, Hic2, Pon1, Plxna1, Pde12, Nenf, Cd36, Enpp6, Pard6g, Aox1, N4bp1, Cited2, Cd274, Tec, Dcn, Spatc1, Acss2,
Abi1, Slitrk1, Dusp6, Arid1b, Cltc, Cbr3, Rab40c, Tmem72, Ulbp1, Htatip2, Nfkbia, Tbce, Nfkbiz, Slc45a1, Slc6a18, Psmd14, Igf1, Ccdc54, Tmem17, Efcab10, Aip, Ppm1d, Ly6e, Slc25a12, Rnf135,
Sestd1, Hmgcr, Fos, P4ha2, Capg, Slc44a3, Slc11a1, Gbe1, Zcchc2, Dapk1, Abcc4, Wdr7, Rrs1, Slc16a9, Samd9l, Glul, Blvrb, Rock2, Rbbp7, Nup160, Pim1, Casp3, Myom2, Inhba, Ampd3,
Gabbr2, Fmo4, Fat3, Zbtb20, Wdfy2, Syne1, Dhx30, Tubgcp4, Fth1, Zdhhc12, Mecp2, Serpinb8, Bet1, Homer3, Cisd2, Dok1, Tlr5, Gab2, Cadps2, Letmd1, Tmc6, Txnrd1, Itgb2, Epm2a, Lpin2,
B3galt2, Cxcl12, Zan, Cpne2, Gtf3c3, Impact, Trim56, Atp1b4, Ado, Tmem140, Sqstm1, Ttc27, Hpgds, Wdfy3, Rasgrf1, Ptpn18, Irf2, Vps37b, Atp2a3, Atp8a1, Kpna1, Ccl24, Gpa33, Smg1, Ppp1r3g,
Hey2, Tpm4, Ubb, Lrp1, Cdc42bpg, Rnf115, Trim16, Ly9, Lyzl1, Prg4, Cdkal1, Aig1, Mfsd6, Ube3a, Arl11, Lrba, Adra1a, Kcnj16, Nlrp3, Ctss, Stt3b, Ergic1, Mageb18, Serpinb12, Gast,
Itpripl2, Ubap1, Ank3, Plekhm3, Slc30a1, Supt3, Dusp4, Atrn, Tmem97, Ptpn22, Adm, Rit1, Tlr6, Pcca, Ywhag, Gpr176, Ing2, Ppp6c, Enkur, Trps1, Spef2, Mcfd2, Map4k3, Rgs2, Lcor,
Srrm1, Ppm1h, Psmd7, Cript, Mrps26, Parp16, Sel1l3, Phip, Msrb3, Atf3, Gdi2, Colq, Magi2, Ctnnd2, Slc25a13, Aire, Rft1, Ston2, Chd2, Fbxl17, Ugp2, Rasgef1b, Kcmf1, Rngtt, Gramd1b,
Chsy1, Irf2bp2, Tmed10, Clcn1, Phospho1, Thada, Pik3cb, Uso1, Pparg, Glis1, Slc6a6, Psap, Litaf, Abhd8, Tgfbi, Anpep, Bcl3, Tmem135, Snx24, Ssr3, Tbc1d9b, Itpr2, Gpx4, Htra4, Snx18,
Pitrm1, Ercc4, Pgap1, Scml2, Pth, Nkx2-3, Sorl1, Nup88, Csad, Pacrg, Tle1, Grk5, Uba3, Vav3, Exoc6, Smpdl3a, Gtf2a2, Ccdc80, Smyd4, Sspn, Ch25h, Notch2, B3gnt2, Myl12b, Mphosph8,
Cldn4, Btg1, Socs6, Magohb, Clic6, Sack1b, Plekhm1, Mgst1, Osgin1, Ninj1, Cd200r1, Mettl14, Pik3ap1, Cct6b, Pcdh17, Six4, Susd1, Spen, Nit2, Npc1, Elmo1, Mthfs, Fmnl3, Slc40a1, Slc8a1,
Dppa3, Iqck, Stat5b, Sell, Treml1, Nmt1, Myo16, Ctsc, Mia3, Daxx, Rnf13, Fzd1, Cpeb4, Cdadc1, Apip, Prep, Gpsm2, Cmklr1, Srp14, Slc22a4, Ints6, Itga8, Aga, Tpp2, Tdo2,
Cdk8, Bach1, Sdccag8, Nap1l3, Xkr5, Slc25a26, L3mbtl3, Slc46a2, Ascc2, Zyx, Sgms1, Rhob, Jag1, Csgalnact2, Akap13, Panx1, Preb, Atp6v1a, Rgs18, Ptgr1, Chic2, Slc29a2, Tshz1, Rag2, Aspscr1,
Armc9, Minpp1, Tbc1d2, Prdm1, Eif4g3, Pctp, Lrp6, Arhgap23, Ppfibp2, Cpeb2, Mdm2, Mmp27, Fnip2, Mvp, Hexa, Iqgap1, Tomm20, Shisa6, Mbnl1, Sephs2, Macc1, Crlf3, Btg3, Fyco1, Adk,
Alcam, Gss, Zzz3, Gsta3, Pmaip1, Mdga2, Numa1, Lmbrd1, Rusc2, Ugcg, Angel1, Btaf1, Hmgcl, Dpyd, Ralgapa2, Zfp36, Zc3h12c, Cacng6, Bche, Map3k8, Serpine2, Vps37c, Camk1d, Top3a, Lipa,
Met, Rab8b, Sfn, Alas1, Foxo1, Arid3b, Cep78, Asap2, Prr13, Pou3f4, Alox5ap, Rasa2, Smox, Limd1, Prdx6, Txk, Map3k9, Nr3c1, Nap1l5, Acoxl, Tbxas1, Pdha2, Sp3, Ccdc117, Pfkfb4,
Uspl1, Osbp, Slc7a11, Fbxl4, Esd, Mc2r, Arpc2, Klc2, Cdkn1a, Clip2, Vrk2, Vps8, Hspa13, Lcp1, Vps26a, Tpcn2, Slc16a14, Arap2, Asgr2, Tapt1, Gabrp, Frmd4a, Sptlc2, Fnbp1, Fzd7,
Sh3bp5, Ptafr, Tmigd1, Lrrc32, Sh3glb1, Atp6v1b2, Hat1, C3ar1, Rpp21, Hs1bp3, Acta1, Rhoh, Nrp1, Ubash3b, Vegfa, Fam174a, Gins2, Rapgef5, Ankrd55, Tsku, Eea1, Gphn, Tcf12, Myo5c, Atic,
Ptchd1, Shisa5, Thrb, Tle4, Mucl1, Pef1, Fmnl2, Tax1bp1, Lrrc49, Polq, Slc6a4, Reep3, Fbxo42, Ppp1r14c, Acta2, Atp6v0d1, Chpt1, Vipr2, Hk2, Arid5b, Nmbr, Itm2b, Dock10, Ppef2, Prkcb,
Pitpna, Trim52, Tgfbr2, Cgnl1, Igf2bp2, Tnrc18, Qrsl1, Lhfpl2, Crybg3, Fgd3, Fcho2, Amn1, Hvcn1, Xdh, Bnip3, Evl, Agpat4, Pacs2, Vps28, Rpap3, Stx11, Klhl21, Parl, Pir, Cebpa,
Grik2, Gcnt1, Dock4, Myb, Arhgap26, Myo5a, Clec9a, Scel, Slc39a10, Fkbpl, Katnal1, Shkbp1, Nek6, Nedd4l, Gpnmb, Tnfrsf1a, Baz1a, Axin2, Edn1, Rps6ka3, Kcnh5, Btbd19, Samhd1, Cds2, Runx2,
Oxr1, Olfml2b, Ptprj, Myzap, Ifrd1, Inpp5d, Spdef, Cgrrf1, Edil3, Nars2, Myh9, Rap2b, Tbca, Dnmt1, Sec14l1, Gstm1, Actbl2, Efcab5, Gabrg2, St3gal1, Ggt5, Fgfr1, Eno4, Fbxo40, Eps8l3,
Mkln1, Ccdc3, Tmem219, Ets2, Tcf7l2, Ivd, Filip1l, Matn2, Arhgdib, Fcrla, Tmeff2, Rtn4, Dap, Ppp1r2, Elmo3, Akirin1, Pde6b, Apbb1ip, Pgd, Pon2, Il31ra, Lrp2, Slc10a2, Hook1, Lypd6b,
Fbxo34, Atp8b1, Wdr41, Flrt2, Trak1, Por, Crebbp, Kifap3, Arap1, Snx29, Ext1, Rnf24, Smad3, Fyn, Oaz1, Ptgir, Twf1, Nsa2, Znrf2, Fmn1, Gsr, Rap2a, Atp13a3, Dtnbp1, St6gal1,
Nrg4, Psmd5, Stim2, Jun, Ktn1, Ubl3, Anxa4, Unc5b, Bcl6, Bod1, Incenp, Eya1, Anxa3, Atp2b1, Pln, Mitf, Rab17, Timm22, Tmem165, Ctnnb1, Abcc3, Rab31, Rhof, Rab10, Slc22a23,
Dennd4c, Insr, Txndc11, Phf3, Wnt16, Cmtm8, Pik3cg, Nqo1, Basp1, Ndufb9, Rnf11, Cdh7, Rassf8, Igf2bp3, Swap70, Plekha2, Galnt2, Nts, Tank, Mtf2, Nt5c2, Tmem205, Arl14, Serpinb9, Ahctf1,
Lrp8, Snx10, Utrn, Slc3a2, Tspan3, Fbxo9, Arhgap21, Cdh15, Slc43a2, Mmp12, Ptpn1, Kcnk13, Cdk14, Dennd2a, Mmp19, Ahr, Slc22a12, Epha7, Mink1, Il1r2, Ms4a7, Tmbim1, Atp6v1c1, Rnd3, Spp1,
Hlcs, Piwil2, Olfml3, Usp9x, Mrpl45, Ptges3, Tusc1, Tnrc6a, Spred2, Slc36a1, Idh1, Zbtb17, Numbl, Osbpl8, Ccdc88a, Nln, Cat, Plekho2, Depdc7, Lgals3, Erc1, Ctsd, Tuba1c, Prkar2b, Adnp2,
Ankrd33b, Ap1b1, Qtman, Tpra1, Aldoa, Abcc2, Eya3, Zc3h4, Foxn2, Gxylt1, Tbc1d1, Oit3, Cdk19, Sgk1, Ipo13, Usp44, Lima1, Hmox1, Rnf217, Cpxcr1, Rock1, Hpse, Txndc2, Hpcal1, Usp38,
Emp1, Ralgps1, Hlx, Synj2, Hmga1, Gde1, Lrrk1, Runx1, Grm7, Tbc1d23, Mafg, Hbp1, Btc, Esyt2, Tmem196, Mcoln2, Cacna1a, Slc41a2, Ndufa13, Sash1, Stxbp5, Tns1, Lrp5, Ywhaz, Pik3r6,
Numb, Hspb1, Epha5, Atf2, Cerk, Vwf, Tcp11l2, Myof, Keap1, Rnf222, Tnfrsf1b, Cradd, Gas6, Gadd45a, Cpvl, Hdac4, Tgif1, Rbm47, Pik3r3, Rnf19a, Ccl1, Mkrn1, Slc39a14, Ppard, Cd9,
Dapl1, Pam, Hif1a, Aco2, Mamdc2, Id2, Tac4, Trappc10, Cxcl5, Tmcc1, Tacc2, Tekt3, Map3k14, Arhgap31, Adam10, Dock8, Piwil4, Cyfip2, Cyb561, Adcyap1, C5ar1, Ugt1a9, Coro6, Kcnip1, Pla2g7,
Mapk13, Snx27, Gtpbp4, Elf2, Tmc1, Trim14, Kcnt2, Plk2, Olfm1, Ano3, Arrb1, Tmprss13, Plekhf2, Tbcel, Chpf2, Cd300c, Man1a2, Ovol2, Nol11, Mboat2, Cpb2, Stoml1, Agl, Bbx, Sema4f,
Cd300a, Ankrd28, Fgd6, Smc5, Myl4, Papolb, Srgap2, Rilpl2, Gdf15, Spag1, Sh3gl1, Creg1, Ogt, Aldh2, Rtkn2, Kpna4, Sec24d, Daam1, Tnfaip8, Gnat3, Layn, Fem1a, Tnfaip2, Herc3, Mki67,
Fam133b, Ednrb, Cln5, Ncor2, Tmt1b, Tlr4, Ier3, Gabarapl1, Sntb2, Raf1, Rps6kc1, Pgam1, Setbp1, Lpp, Pdp1, Zeb2, Nck2, Cdkn2d, Tkt, Tmem43, Dnajc15, Slc48a1, Nampt, Klf4, Nr4a2,
Nap1l1, Mfhas1, Srxn1, Dnajb14, Ahi1, Bst1, Zc3h3, Plekhm2, Scfd2, Hax1, Fads1, Gldc, Usp47, Gpc1, Bzw1, Slc25a33, Nova1, Slamf7, Unc5d, Sfmbt2, Ube4a, Rxra, Zdhhc7, Pygl, Pde7b,
Glipr1, Clec4d, Csf2ra, Cdhr3, Mef2a, Soat1, Esam, DUSP13, Nab1, Prkcq, Mbd5, Hnf1b, Nrp2, Irak1, Kdelr2, Cd84, Col11a1, B4galt6

Gene set: Nerf2 26677805 Chip-Seq MACROPHAGESS Mouse
Study: PMID:26677805
